DTL (denticleless E3 ubiquitin protein ligase adapter)
Homo sapiens, TransmiR v3, ChIP-seq

Level 1: binding at a predicted promoter (59):
- hsa-mir-376a-1
- hsa-mir-139
- hsa-mir-3193
- hsa-mir-4485
- hsa-mir-4506
- hsa-mir-300
- hsa-mir-6853
- hsa-mir-6799
- hsa-mir-125a
- hsa-mir-548j
- hsa-mir-7973-2
- hsa-mir-12136
- hsa-mir-4764
- hsa-mir-4444-2
- hsa-mir-4675
- hsa-mir-8071-1
- hsa-mir-376c
- hsa-mir-6760
- hsa-mir-1250
- hsa-mir-376a-2
- hsa-let-7e
- hsa-mir-4314
- hsa-mir-1302-7
- hsa-mir-3201
- hsa-mir-3141
- hsa-mir-4278
- hsa-mir-4476
- hsa-mir-4279
- hsa-mir-199b
- hsa-mir-654
- hsa-mir-4530
- hsa-mir-6836
- hsa-mir-99b
- hsa-mir-7152
- hsa-mir-6823
- hsa-mir-338
- hsa-mir-661
- hsa-mir-486-1
- hsa-mir-3194
- hsa-mir-1185-1
- hsa-mir-4648
- hsa-mir-4323
- hsa-mir-6822
- hsa-mir-548ar
- hsa-mir-6758
- hsa-mir-8085
- hsa-mir-657
- hsa-mir-4517
- hsa-mir-4477a
- hsa-mir-6716
- hsa-mir-376b
- hsa-mir-4289
- hsa-mir-6165
- hsa-mir-8089
- hsa-mir-4540
- hsa-mir-378a
- hsa-mir-5088
- hsa-mir-3154
- hsa-mir-9851

Level 2: binding at a promoter supported by high-throughput data (2):
hsa-mir-422a, hsa-mir-4461
